Organism: Rattus norvegicus
Source: miEAA, miRWalk Organs mature

microRNAs (1):
rno-miR-9a-5p

microRNA set: Insulin-Secreting Cells
